# WP_OLIGODENDROCYTE_DEVELOPMENT

Organism: Homo sapiens
Source: MSigDB 2026.2.Hs, WikiPathways

Oligodendrocyte development

Members (48):
ASCL1, BMP1, BMP4, CHD7, CHD8, CNTN1, CSPG4, DUSP15, EGR2, FGF2, GLI2, HES5, ID2, ID4, LGI1, MAG, MBP, MYRF, MYT1, NFATC2, NFIA, NKX2-2, NKX2-6, NKX6-1, OLIG1,
OLIG2, OPALIN, PDGFRA, PRKCA, PTN, PTPRZ1, RELN, SHH, SMAD1, SOX10, SOX11, SOX2, SOX5, SOX6, SOX8, SOX9, TCF7L2, TMEM98, WNT10A, ZBTB33, ZEB2, ZNF24, ZNF488

Exact source: WP5574
